Therapeutic Target Database, clinical trial target

Drugs by highest clinical status
Phase 3: Creatine ALS-08 (modulator)


Target: Mitochondrial function (MF)
